# thiamine triphosphate phosphatase activity

Organism: Canis lupus familiaris
Source: Gene Ontology annotations
Aspect: molecular function
Evidence codes: IBA biological aspect of ancestor; IEA electronic annotation

Catalysis of the reaction: H2O + thiamine triphosphate = thiamine diphosphate + H+ + phosphate.

Genes annotated directly (1):
- THTPA (thiamine triphosphatase): enables, IEA; IBA

Identifier: GO:0050333
Parent terms: is a pyrophosphatase activity
